NCAPG2 (Homo sapiens): relations recorded in curated interaction databases

NCAPG2 interacts with ACTBL2 (BioGRID) [PMID 33961781]; ACTN4 (BioGRID) [PMID 26344197]; AMZ1 (BioGRID) [PMID 33961781]; ARHGAP24 (BioGRID) [PMID 36168627]; ARMC5 (BioGRID) [PMID 33961781]; ATF1 (BioGRID) [PMID 25192599]; ATG7 (BioGRID) [PMID 33961781]; BRCA1 (IntAct/BioGRID) [PMID 29656893]; BSG (BioGRID) [PMID 33961781]; BSND (BioGRID) [PMID 33961781]; C19orf38 (BioGRID) [PMID 33961781]; CCNF (BioGRID) [PMID 36114006]; CCP110 (IntAct/BioGRID) [PMID 27173435]; CD6 (BioGRID) [PMID 33961781]; CDC42 (BioGRID) [PMID 31871319]; CDH5 (BioGRID) [PMID 33961781]; CFTR (IntAct) [PMID 26618866]; CLPP (BioGRID) [PMID 32628020]; CLTB (BioGRID) [PMID 26344197]; CLUAP1 (BioGRID) [PMID 29615496]; COMTD1 (BioGRID) [PMID 33961781]; CTDP1 (IntAct/BioGRID) [PMID 31240132]; CUL3 (BioGRID) [PMID 35563538]; DDRGK1 (BioGRID) [PMID 32807901]; DGCR2 (BioGRID) [PMID 33961781].
NCAPG2 interacts with DNAJC7 (BioGRID) [PMID 33957083]; EGFR (BioGRID) [PMID 23956138]; EGLN3 (BioGRID) [PMID 26972000]; ENTPD2 (BioGRID) [PMID 33961781]; EPHA1 (IntAct/BioGRID) [PMID 28514442, 33961781]; ESR1 (BioGRID) [PMID 26166704]; FAM174A (BioGRID) [PMID 33961781]; FAXC (BioGRID) [PMID 33961781]; FBXO38 (BioGRID) [PMID 30804394]; FKBP5 (BioGRID) [PMID 35271311]; FUS (BioGRID) [PMID 25192599]; GPR182 (BioGRID) [PMID 33961781]; GPR45 (BioGRID) [PMID 33961781]; HLA-C (BioGRID) [PMID 33961781]; HLA-DQB1 (BioGRID) [PMID 33961781]; HNRNPH1 (BioGRID) [PMID 26760575]; ILVBL (BioGRID) [PMID 33961781]; LAMP3 (BioGRID) [PMID 33961781]; LMBR1L (BioGRID) [PMID 31073040]; LRRC25 (BioGRID) [PMID 33961781]; LRRK2 (IntAct) [PMID 31046837]; LZTS2 (BioGRID) [PMID 33961781]; MAP2K2 (BioGRID) [PMID 33961781]; MGARP (BioGRID) [PMID 33961781]; MTMR4 (BioGRID) [PMID 28675297].
NCAPG2 interacts with MYC (IntAct/BioGRID) [PMID 17353931, 29467282]; NARS1 (BioGRID) [PMID 33961781]; NCAPD3 (IntAct/DIP/BioGRID) [PMID 14532007, 17268547, 20622854, 26344197, 26496610, 29028794 and 1 more]; NCAPH2 (IntAct/DIP/BioGRID) [PMID 14532007, 17268547, 20622854, 26166704, 26344197, 28514442 and 1 more]; NEK6 (IntAct) [PMID 17353931]; NPDC1 (BioGRID) [PMID 33961781]; NTRK1 (BioGRID) [PMID 25921289]; OPALIN (BioGRID) [PMID 33961781]; P2RY8 (BioGRID) [PMID 33961781]; PER2 (IntAct) [PMID 26496610]; PHB1 (BioGRID) [PMID 27025967]; PHLDA3 (IntAct) [PMID 17353931]; PLEKHA4 (BioGRID) [PMID 31091453]; PLK1 (BioGRID) [PMID 21498573]; POLR1G (BioGRID) [PMID 34079125]; PTGES3 (BioGRID) [PMID 35271311]; RAF1 (IntAct/BioGRID) [PMID 27173435]; RIC3 (BioGRID) [PMID 26186194, 33961781]; RPS6KA1 (BioGRID) [PMID 31678930]; RPS6KA2 (BioGRID) [PMID 31678930]; SLX4 (BioGRID) [PMID 37071664]; SMC2 (DIP/BioGRID) [PMID 14532007, 17268547, 20622854, 26166704, 33961781]; SMC4 (DIP) [PMID 20622854]; SOHLH1 (BioGRID) [PMID 33961781]; SPN (BioGRID) [PMID 33961781].
NCAPG2 interacts with SSU72 (BioGRID) [PMID 26344197]; TAL1 (BioGRID) [PMID 14729962]; TANK (IntAct/BioGRID) [PMID 30561431]; TGOLN2 (BioGRID) [PMID 35696571]; TNFSF13B (IntAct/BioGRID) [PMID 30833792]; TRIM28 (BioGRID) [PMID 29955894]; TRIM52 (BioGRID) [PMID 33961781]; TRIM67 (BioGRID) [PMID 36215168]; UHRF2 (BioGRID) [PMID 27114453]; VIPR2 (BioGRID) [PMID 33961781]; VRK1 (BioGRID) [PMID 33961781].
NCAPG2 is in a complex with NCAPD3 (IntAct/CORUM) [PMID 14532007, 14681455, 15823530, 17268547, 21795393, 25474630]; NCAPH2 (IntAct/CORUM) [PMID 14532007, 14681455, 15823530, 17268547, 21795393, 25474630]; SMC2 (IntAct/CORUM) [PMID 14532007, 14681455, 15823530, 17268547, 21795393, 25474630]; SMC4 (IntAct/CORUM) [PMID 14532007, 14681455, 15823530, 17268547, 21795393, 25474630].